calcium:monoatomic cation antiporter activity
Canis lupus familiaris, Gene Ontology annotations

Enables the transfer of a solute or solutes from one side of a membrane to the other according to the reaction: Ca2+(in) + cation(out) = Ca2+(out) + cation(in).

Identifier: GO:0015368
Parent terms: is a calcium ion transmembrane transporter activity; is a metal cation:monoatomic cation antiporter activity
Child terms with annotated genes: calcium:sodium antiporter activity (9); calcium:proton antiporter activity (2); calcium:manganese antiporter activity (1); calcium:monoatomic cation antiporter activity involved in regulation of postsynaptic cytosolic calcium ion concentration (1)
Aspect: molecular function
Evidence codes: IEA electronic annotation

Genes annotated directly (2):
- SLC30A1 (solute carrier family 30 member 1): enables, IEA
- SLC8A3 (solute carrier family 8 member A3): enables, IEA

Further genes annotated to more specific terms (11):
SLC8B1 SLC24A4 SLC30A10 SLC24A1 SLC8A2 LETM1 GHITM SLC24A2 SLC24A5 SLC24A3 SLC8A1
